N-acetylglucosamine-6-sulfatases (NAG6S)
Drosophila melanogaster, FlyBase gene groups

Identifier: FBgg0001542
Parent terms: subgroup of Sulfuric ester hydrolases (SEHYD)

Members (3):
- CG18278 (uncharacterized protein)
- CG30059 (uncharacterized protein)
- Sulf1 (Sulfated)
